microRNA set: negative regulation of B cell activation (GO:0050869)
Species: Homo sapiens
Database: miEAA, GO Annotations mature

microRNAs (1):
hsa-miR-185-5p
